Organism: Homo sapiens
Source: ChEA3 tissue library, cervix
Content: genes co-expressed with the factor in samples of this tissue

Co-expressed genes (300):
SH3GL1P1, MFSD1P1, TCF20, WNK1, RPS15AP10, ANGPTL8, RP4-814D15.1, HDAC1P2, CTD-2146O16.1, RP11-328C8.2, MINDY4, RP11-8L18.2, MROH5, UBE2CP1, RP11-831F12.3, NANOGP5, POGZ, RP11-457I16.4, AC023271.1, RPS3P2, KRT8P4, CTD-2339M3.1, RP11-95I19.2, TPM3P1, OR5BH1P,
COX5BP2, RP11-81B10.2, OCLM, RPS2P41, RP11-188C12.2, POTED, RPS14P4, RP3-406A7.5, AC013410.1, PLET1, RP11-927P21.12, ATP1B1P1, CTD-2017C7.3, RP11-624D20.1, CBX3P5, RP5-1073F15.1, SPDYE21, H2AZP4, RP11-764I5.1, EIF4BP5, BANF1P1, RAC1P7, COQ10BP2, LRRC38, RP11-325E14.5,
DPRXP3, RP11-95J11.1, AIG1P1, KIF25, NUTM2HP, LDHAL6FP, H1-1, RP11-46A10.6, RP3-407E4.3, TEX38, ALG3P1, GABRB2, SEPTIN7P1, RP11-57B24.2, PHB1P2, RP11-478C1.8, RLIMP2, RP11-241J12.1, RP3-348I23.3, ATP5MC1P6, MYOCD, MIPEPP1, RP11-927P21.6, DYRK1A, RP11-214K3.5,
CTD-2228K2.2, RP11-382D8.3, ZSCAN5DP, AC007312.3, AADACL3, ATP5MFP6, RP11-629O1.3, RP4-612C19.2, IGKV1OR2-108, DUX4, COX6CP10, RP11-109M19.4, MYBPH, RPL12P44, C1orf146, AC083862.6, RP11-302M6.4, BX072566.1, PHF5AP1, TBCAP2, WFDC12, GTF3AP1, RP11-556O9.3, RP11-460B17.1, FABP5P15,
RP11-667M19.5, GATA1, RP11-504G3.4, RP11-692E14.1, MYL6P2, AC131056.6, PRPS1P2, MTND4LP9, SNRPGP3, RP4-581O6.1, AC005351.1, CYCSP11, H3P26, COX6B1P5, CTC-830E23.1, MED1, AC013286.1, GTF2IP9, AC016909.2, AC013410.2, FCF1P7, TRAJ30, AC114812.9, COX7A2P1, COX7CP1,
MRPL35P1, RP11-572M11.2, DDI2, CTC-493P15.2, MORF4L1P1, RP11-731C17.1, GGT8P, CTD-2012J19.1, RP11-101O6.2, RP11-356O22.4, FOSL1P1, EIF4HP1, ST8SIA3, NLRP6, RP4-758J24.4, SHMT1P1, CHIAP2, RP11-692M12.5, RP11-553D4.2, MAP2K4P1, ANP32CP, BNIP3P42, SNX18P7, RAP1AP, RP13-685P2.7,
AC002400.1, AC006987.4, RP11-1060J15.3, ZNF29P, AC007256.5, RP4-592A1.2, MTCO3P2, MTATP6P24, RP11-309L24.6, KCNIP3, RCVRN, SERBP1P4, ATP6V0CP2, HIGD1AP16, CTB-2L9.1, AL121578.7, HSFX2, PBX2, RP11-662B19.1, YPEL5P2, TMPRSS6, RP11-12J10.3, NBPF2P, RP3-466I7.1, AC010132.11,
RP11-9M16.3, SLCO2A1, AVPR2, CHCHD4P3, BTF3L4P1, RANP9, CYP4A22, RPL12P20, RP11-255A11.4, RP11-240B13.2, PIK3C2B, DMRTC1, GABRQ, RPS20P33, DADB-127H9.10, RP11-411G7.2, PTPRT, DMRTC1B, CHODL, RBMS1P1, ANO7, ZCCHC2, AC079741.2, OR2W6P, MARK3P3,
COLEC10, PIP5K1A, RPEL1, MARK2P9, CTD-2083E4.5, AC005033.6, CCT7P1, U51561.1, SPDYE2, RP11-268I9.1, PDE1C, SPTLC3, SELENOV, CAV3, RP13-225O21.5, HNRNPH1P1, TMEM72, RP11-167P22.4, RP11-174O3.3, EMSY, FBXW4P1, PRSS48, RP11-393I2.2, OR7E117P, AMMECR1LP1,
SCMH1, KAT6A, MTND1P3, RPL26P9, NRBF2P5, AURKC, INSRR, TBX20, VDAC1P11, RP11-82K18.2, RP11-589M4.4, RPL36AP48, RP11-512F24.1, NOP9, PIWIL3, KRT17P7, NUTM1, OR6W1P, LA16C-431H6.6, PPIAP30, PIGCP1, CTC-432M15.3, TNMD, RP11-274J7.3, RP11-359B20.1,
RP11-12A20.11, RP11-63A23.2, RP11-410C4.2, RP13-93L13.1, SRRM2, AC010878.3, SORCS1, RP11-726G23.12, SLC13A4, RP11-438J1.1, GGA2, RP11-797H7.1, CACNA2D4, RP11-216N14.7, RP11-548K12.12, ARHGAP35, RP11-641C17.1, RP11-17P16.2, RHBDL3, RP3-425C14.6, RP11-718B12.5, CAMK1D, REDIC1, RP11-427P5.3, ZNF124,
RP11-74D7.1, DNAI2, CHADL, EPB41, HIPK2, AC004893.10, SH3BP5, ARL5AP2, SYT2, COX6CP13, OR7E155P, SPDYE8, RP11-95P9.1, DRP2, RP11-325E5.4, CLIC6, TTC23L, CTD-3088G3.4, RP11-62J1.3, RP3-497J21.1, RPL7P26, PNMA5, PHC1P1, PP2D1, LRRC4

Transcription factor: ZNF236 (zinc finger protein 236)
